# glucagon receptor activity

Organism: Mus musculus
Source: Gene Ontology annotations
Aspect: molecular function
Evidence codes: IBA biological aspect of ancestor; IDA direct assay; IEA electronic annotation; IMP mutant phenotype; ISO sequence orthology

Combining with glucagon and transmitting the signal across the membrane by activating an associated G-protein; promotes the exchange of GDP for GTP on the alpha subunit of a heterotrimeric G-protein complex.

Genes annotated directly (3):
- Gcgr (glucagon receptor): enables, IDA PMID:12552113; IMP (part of cellular response to glucagon stimulus; occurs in plasma membrane) PMID:30380405; IEA; IBA; 1 more
- Glp1r (glucagon-like peptide 1 receptor): enables, IEA; IBA
- Glp2r (glucagon-like peptide 2 receptor): enables, IBA; ISO; IEA

Identifier: GO:0004967
Parent terms: is a G protein-coupled peptide receptor activity
